GO term: nuclear import signal receptor activity
Species: Arabidopsis thaliana
Database: Gene Ontology annotations
Description: Combining with a nuclear import signal (NIS) on a cargo to be transported, to mediate transport of the cargo through the nuclear pore, from the cytoplasm to the nuclear lumen. The cargo can be either a RNA or a protein.
Identifier: GO:0061608
Parent terms: is a nucleocytoplasmic carrier activity
Aspect: molecular function
Evidence codes: IBA biological aspect of ancestor; IDA direct assay; IEA electronic annotation; IMP mutant phenotype

Genes annotated directly (3):
- IMPA-2 (importin alpha isoform 2): enables, IMP PMID:37676567; IEA; IBA
- IMPA-1 (importin alpha isoform 1): enables, IMP PMID:37676567; IEA; IBA
- FHY1: enables, IDA PMID:30256472; IBA

Genes annotated directly: enables, IEA; IBA (7):
- IMPA-7 (importin alpha isoform 7)
- MOS6 (ARM repeat superfamily protein)
- IMPA-5 (importin alpha isoform 5)
- IMPA-8 (importin alpha isoform 8)
- IMPA-9 (importin alpha isoform 9)
- IMPA-6 (importin alpha isoform 6)
- IMPA-4 (importin alpha isoform 4)

Genes annotated directly: enables, IBA (12):
AT1G12930, AT1G26170, AT1G66080, AT3G08943, AT3G08960, AT3G59020, AT5G49305, AT5G53480, FHL, MOS14, SAD2, TRN1
